Organism: Homo sapiens
Source: miEAA, NPInter precursor

microRNAs (2):
hsa-mir-222, hsa-mir-320a

microRNA set: IRF2BP2
